Organism: Mus musculus
Source: MSigDB 2026.2.Mm, Mammalian Phenotype Ontology

Members (7):
Sh3pxd2a, 4933434E20Rik, Polb, Dbn1, Lhfpl2, B9d2, Mybphl

Set: MP_ABNORMAL_WOLFFIAN_DUCT_CONNECTION
aberrant attachment or incomplete connection of the transient embryonic drainage tubes of the embryonic kidney (mesonephric tubules) to the cloaca
Exact source: MP:0014017
